Organism: Homo sapiens
Source: miEAA, miRTarBase mature

microRNAs (1):
- hsa-miR-3613-3p

microRNA set: FAM46D
